# microvillus

Organism: Gallus gallus
Source: Gene Ontology annotations
Aspect: cellular component
Evidence codes: IBA biological aspect of ancestor; IDA direct assay; IEA electronic annotation; ISS sequence or structural similarity

Thin cylindrical membrane-covered projections on the surface of an animal cell containing a core bundle of actin filaments. Present in especially large numbers on the absorptive surface of intestinal cells.

Genes annotated directly (4):
- WWOX (WW domain containing oxidoreductase): colocalizes with, IEA
- MYO1A (myosin IA): is active in, IBA | located in, IDA PMID:15596489; IEA
- VIL1 (villin 1): located in, IEA; ISS
- SLC9A3R1 (SLC9A3 regulator 1): located in, IEA; ISS

Genes annotated directly: is active in, IBA | located in, IEA (8):
ENPP7 MSN MYO1G MYO1C EZR A0A8V0YX67 ANKS4B RDX

Genes annotated directly: located in, IEA (24):
EXOC4, CLRN1, CD44, CALML4, HYAL2, RAPGEF3, AQP5, LRRK2, SLC10A2, MYO6, FOXA1, ESPN, TEK, MYO7B, CRB1, MYO7A, IQGAP2, IFT20, ATP6V1A, PODXL, JAM3, USH1C, CDHR2, A0A8V0XCG4

Genes annotated directly: is active in, IBA (7):
MYO1B, MYO1E, MYO1F, MYO1H, PROM1, PROM1L, PROM2

Further genes annotated to more specific terms (10):
SLC7A5 CTNNB1 AMN AMN1 CUBN SLC38A4 SLC6A6 SLC7A11 ITGAV ITGB3

Identifier: GO:0005902
Parent terms: is a actin-based cell projection
Child terms with annotated genes: microvillus membrane (16)
